Organism: Homo sapiens
Source: Harmonizome dataset DrugBank Drug Targets
Set type: drug
Association: protein-drug associations by manual literature curation
Measurement: association by literature curation

Genes (7):
CYP2A6, CYP2B6, CYP2E1, CYP1A1, HRH1, CYP3A5, CYP2C8

Gene list: Azelastine
A phthalazine compound having an oxo substituent at the 1-position, a 1-methylazepan-4-yl group at the 2-position and a 4-chlorobenzyl substituent at the 4-position. (Chemical Entities of Biological Interest Ontology, CHEBI_2950)
Link: http://www.drugbank.ca/drugs/DB00972
